Organism: Macaca mulatta
Source: Gene Ontology annotations
Aspect: biological process
Evidence codes: IEA electronic annotation

Genes annotated directly (1):
- BOK (BCL2 family apoptosis regulator BOK): involved in, IEA

Further genes annotated to more specific terms (2):
- ACVR1C (activin A receptor type 1C)
- NODAL (nodal growth differentiation factor)

GO term: regulation of chorionic trophoblast cell proliferation
Any process that modulates the frequency, rate or extent of chorionic trophoblast cell proliferation.
Identifier: GO:1901382
Parent terms: is a regulation of cell population proliferation
Regulates: regulates chorionic trophoblast cell proliferation
Child terms with annotated genes: negative regulation of chorionic trophoblast cell proliferation (2)
